Organism: Homo sapiens
Source: Gene Ontology annotations
Aspect: molecular function
Evidence codes: IDA direct assay; ISS sequence or structural similarity

Genes annotated directly (1):
- AOX1 (aldehyde oxidase 1): enables, IDA (has input CHEBI:747359) PMID:14709625; ISS (has input 1-methylnicotinamide)

Further genes annotated to more specific terms (2):
HAO1 ADH7

GO term: oxidoreductase activity, acting on the aldehyde or oxo group of donors, oxygen as acceptor
Catalysis of an oxidation-reduction (redox) reaction in which an aldehyde or ketone (oxo) group acts as a hydrogen or electron donor and reduces oxygen.
Identifier: GO:0016623
Parent terms: is a oxidoreductase activity, acting on the aldehyde or oxo group of donors
Child terms with annotated genes: aldehyde oxidase activity (2); glyoxylate oxidase activity (1)
